# positive regulation of fat cell apoptotic process

Organism: Rattus norvegicus
Source: Gene Ontology annotations
Aspect: biological process
Evidence codes: IDA direct assay

Any process that activates or increases the frequency, rate or extent of fat cell apoptotic process.

Genes annotated directly (1):
- Lep (leptin): involved in, IDA PMID:17024416

Identifier: GO:1904651
Synonyms: positive regulation of adipocyte apoptotic process; positive regulation of adipose cell apoptotic process; up regulation of adipocyte apoptotic process; up regulation of adipose cell apoptotic process; up regulation of fat cell apoptotic process; up-regulation of adipocyte apoptotic process
Parent terms: is a positive regulation of apoptotic process; is a regulation of fat cell apoptotic process
Regulates: positively regulates fat cell apoptotic process
